# DNA packaging complex

Organism: Mus musculus
Source: miEAA, miRPathDB GO Cellular component mature

microRNAs (1):
- mmu-miR-3078-5p
